GO term: regulation of autophagosome size
Species: Drosophila melanogaster
Database: Gene Ontology annotations
Description: Any process that modulates the size of the autophagosome.
Identifier: GO:0016243
Synonyms: regulation of autophagic vacuole size
Parent terms: is a regulation of cellular component size; is a autophagosome organization
Child terms with annotated genes: negative regulation of autophagosome size (1)
Aspect: biological process
Evidence codes: IMP mutant phenotype

Genes annotated directly (1):
- Rack1 (Receptor of activated protein kinase C 1): involved in, IMP PMID:22562043

Further genes annotated to more specific terms (1):
- mv (mauve)
